GO term: molybdopterin cofactor binding
Species: Macaca mulatta
Database: Gene Ontology annotations
Description: Binding to a molybdopterin cofactor (Moco), essential for the catalytic activity of some enzymes, e.g. sulfite oxidase, xanthine dehydrogenase, and aldehyde oxidase. The cofactor consists of a mononuclear molybdenum (Mo-molybdopterin) or tungsten ion (W-molybdopterin) coordinated by one or two molybdopterin ligands.
Identifier: GO:0043546
Synonyms: Moco binding
Parent terms: is a binding
Aspect: molecular function
Evidence codes: IBA biological aspect of ancestor; IEA electronic annotation

Genes annotated directly (2):
- MTARC1 (mitochondrial amidoxime reducing component 1): enables, IEA; IBA
- SUOX (sulfite oxidase): enables, IBA; IEA

Genes annotated directly: enables, IEA (5):
- AOX1 (aldehyde oxidase 1)
- AOX2 (aldehyde oxidase 2)
- AOX4 (aldehyde oxidase 4)
- XDH (xanthine dehydrogenase)
- GPHN (gephyrin)
